Organism: Homo sapiens
Source: ChEA3 tissue library, prostate
Content: genes co-expressed with the factor in samples of this tissue

Co-expressed genes (300):
TFE3, MYH9, TMEM184B, SLC38A10, TAOK2, GTPBP2, CDC42BPB, CD2BP2, PFKL, PYGB, GNA12, ACADVL, ZFAND3, HYOU1, MINK1, UBE2Z, SUPT5H, TM9SF4, DLG4, NOMO1, AP2A1, ARF3, ABR, MGAT4B, DDR1,
TRPC4AP, AARS1, STARD3, LSR, GANAB, PCNX3, PLD3, KIF1C, STXBP2, TMEM259, RNF10, ZNF319, MAPK7, NR1H2, SCAF1, ZDHHC7, WBP2, APP, MAN2B1, CHMP1A, ARHGEF18, PPP2R5B, TBC1D9B, ORMDL3, PRKCSH,
CEP170B, PIP4K2B, ZNF598, SPINT2, BAG6, CLSTN3, DVL2, GNA11, NOMO2, ZDHHC5, PIEZO1, DGCR2, CDK9, BCL9L, FAM234A, DNAJC5, GLG1, BAP1, RAB35, SBF1, RBCK1, CSNK1G2, PTPRF, TNPO2, CTSZ,
VAT1, MAN1B1, SKIC2, GRB2, PIP4K2C, BSG, UPF1, POFUT2, CC2D1A, RIC8A, CNOT12, TMED9, GYS1, KDM5C, ZER1, CAMTA2, UNC119, PLXNB2, INTS1, FKBP8, PTPN6, APLP2, PSKH1, DHX38, CAPN1,
CTSD, ATRN, GPR107, RAB11B, TPD52L2, KLHDC7B, P4HB, CTTN, SRPRA, PACSIN2, MBOAT7, DCTN1, PNPLA6, FLYWCH1, NFRKB, CSNK1D, ZNF512B, USP20, MAP3K10, CHMP4B, SLC39A7, CD151, RPN2, UBE2O, LASP1,
EVI5L, CDIPT, YKT6, NIBAN2, MAFG, NCSTN, GALNT2, FBRS, CDC42BPG, EDC4, LLGL1, TMEM94, MYO1C, ZBTB22, WFS1, RFNG, NDST1, MKNK2, EPS8L2, PABPC1L, CHPF, USP19, DAPK3, ARAP1, GIT1,
GNAS, ERBB2, LSS, LONP1, HIP1R, SREBF2, U2AF2, SSH3, USP22, FPGS, FLII, PRKACA, ARVCF, TBC1D17, KCTD2, CUEDC1, PRPF40B, RP11-48O20.5, SPATA25, SPINT1, PPP6R1, MLLT1, MIGA2, KLC2, ARFGAP1,
OGFR, RXRA, HGS, LZTR1, DDX42, NFKB2, NLRX1, FLOT2, IKBKG, LAMP1, PRPF19, FIZ1, RECQL5, UNC45A, GRN, NACC2, BCL2L1, TRAF7, TYK2, TUBG2, TMEM63B, SCYL1, TMEM132A, DENND1C, SLC3A2,
ATXN7L3, ZFYVE27, RNF167, TRIM25, DAG1, ATP2B1, STT3A, SETD1A, TEKTIP1, RHOT2, ADAMTS13, CASKIN2, SLC26A11, ZNF358, DHX16, PDIA3, CNTROB, ANAPC2, UBC, PIGT, VCP, PKN1, RHBDF1, CHTF8, ZNF768,
TBC1D10B, PIK3R2, TNFSF13, RNF145, CDR2L, ABCA2, SDC4, CENPT, RAB40C, ABCA7, MAP2K2, ARHGDIA, FKBP9, NCKIPSD, GCN1, ZNF784, ULK1, TNFRSF10B, LMF2, CUL7, GALNT10, GAA, RTF1, LPIN2, RNF40,
SLC10A3, TEPSIN, PLCG1, GIPC1, PLD2, ATOSB, SCRN2, SACK1G, SH3GL1, MT-CO1, CTB-50L17.10, GPR137, ATP6AP1, LSM14B, ATP13A1, GLYR1, TOP3B, RNF31, PLEKHH3, PLXNA1, RUSF1, PTPA, IGF2R, JOSD1, GMIP,
MBTPS1, TVP23C-CDRT4, CHPF2, CLCN7, GDI1, PKM, AXIN1, STAU1, ALDOA, CCAR2, DYNLL2, AGPAT1, INPPL1, SEC61A1, FAM168B, FZR1, SPRYD3, AKT1, AKAP17A, MAP4, OS9, POLG, HSD17B1P1, POLDIP3, NDOR1

Transcription factor: NFE2L1 (NFE2 like bZIP transcription factor 1)
